Organism: Homo sapiens
Source: Harmonizome dataset TargetScan Predicted Conserved microRNA Targets
Set type: microRNA
Association: target gene-microRNA associations predicted using conserved miRNA seed sequences
Measurement: association by computational motif search

Genes (11):
- ZDHHC21 (zDHHC palmitoyltransferase 21)
- NACC2 (NACC family member 2)
- PALS2 (protein associated with LIN7 2, MAGUK p55 family member)
- GRK2 (G protein-coupled receptor kinase 2)
- AFF4 (ALF transcription elongation factor 4)
- ANKRD44 (ankyrin repeat domain 44)
- PDE2A (phosphodiesterase 2A)
- ETV5 (ETS variant transcription factor 5)
- ZDHHC5 (zDHHC palmitoyltransferase 5)
- BSN (bassoon presynaptic cytomatrix protein)
- CELF3 (CUGBP Elav-like family member 3)

Gene list: hsa-miR-3912
Link: http://www.targetscan.org/cgi-bin/targetscan/vert_70/targetscan.cgi?mirg=hsa-miR-3912
